Organism: Homo sapiens
Source: Enrichr library Rummagene transcription factors
Set type: gene sets mined from supplementary tables of open-access papers
Resource: https://rummagene.com/

Genes (34):
ZNF598, ZNF562, ZNF558, ZNF557, ZNF652, ZNF646, ZNF266, ZNF585B, ZNF561, ZNF606, ZNF597, ZNF608, ZNF654, ZNF551, ZNF641, ZNF609, ZNF622, ZNF124, ZNF585A, ZNF592, ZNF623, ZNF575, ZNF593, ZNF618, ZNF579,
ZNF574, ZNF136, ZNF653, ZNF655, ZNF880, ZNF607, ZNF629, ZNF670, ZNF644

Gene list: PMC10350897-j biol-2022-0528-S1.pdf-192-ZNF540 ZNF540
Study: PMC10350897
